GO term: homocitrate synthase activity
Species: Candidozyma auris
Database: Gene Ontology annotations
Description: Catalysis of the reaction: 2-oxoglutarate + acetyl-CoA + H2O = CoA + H+ + homocitrate.
Identifier: GO:0004410
Parent terms: is a acyltransferase activity, acyl groups converted into alkyl on transfer
Aspect: molecular function
Evidence codes: IEA electronic annotation

Genes annotated directly (3):
- B9J08_003722: enables, IEA
- CJI97_000022: enables, IEA
- CJI97_003796: enables, IEA
